RGS14 (regulator of G protein signaling 14)
Homo sapiens, RegNetwork

Targets (8):
GNAI1 GNAI2 GNAI3 GNAO1 PRKACA RAP1A RAP2A TRAF2
